Transcription factor: ZSCAN21 (zinc finger and SCAN domain containing 21)
Species: Homo sapiens
Database: ChEA3 tissue library, brain
Content: genes co-expressed with the factor in samples of this tissue

Co-expressed genes (300):
ARAFP2 TRIM60P16 RP11-445P19.2 RP11-335L23.2 RP11-104D21.1 GS1-388B5.2 RP11-216M21.8 CH17-78J1.1 RP11-424E7.6 GPR31 C11orf40 IL18RAP HMGB1P30 RP11-292K15.2 RP3-407E4.3 ZKSCAN8P2 RP11-331H13.1 KRT18P17 CTD-2089O24.2 TPTE2 OR52N2 OR1L1 PPP1R26P4 RP11-316M21.9 CHCHD4P5
MTATP6P9 CTD-2233C11.3 S100A5 RPSAP13 PSMC1P13 OR12D3 B3GALT4 KLHDC9 ADCY10 LRRC37A14P ZNF215 RPS27P14 PRKY RAD54B IQCB1 CYSRT1 RP11-156P1.2 NUDT19 TEFM SALL2 WDHD1 BABAM2 TIMELESS LGALS13 KRT18P32
MAP3K19 SLCO4C1 AC096775.2 NBPF19 PSG3 RPL12P40 RNF38 CBX1P3 UGT2B7 TRPM5 RP11-927P21.7 PDK1 VDAC1P12 HSPB2-C11orf52 CNOT9 CFAP91 TEKT2 ZSCAN20 ERO1A TGM6 MYO1H RP5-1059H15.1 NANOGP6 CPLX4 ZNF519
BRCC3 HIF1A RPA2P1 RP11-509P12.1 HSPB2 BUB1B-PAK6 PIM1 FILIP1L TINCR FAR2 C1QTNF9 CUL4AP1 PSMD11 HAUS5 RP13-75G22.1 RP11-674E16.1 ALG1L2 HPR INPP5B SGSH RP11-124L9.6 NDUFA5 PMS2P7 RP11-313P13.4 HEATR4
HYAL4 MEX3C ANKRD20A19P RAPSN DMRT3 EVC2 DDX18 CBLIF SLC34A2 XIRP2 MYOM3 RP11-511I11.1 ANOS1 NECAP1 TEX11 RP11-662B19.1 DOK2 IQGAP3 APTX RPL7 RDH16 PMS2P5 PMS2P4 ILK CTDSPL2
POTEH DAZAP2 FKBP9 BNIP1 NCMAP TMEM138 LRRFIP1P1 RAE1 SYT8 RP11-474L11.5 THADA ARSI ECHDC1 RPL17P50 TM4SF20 MIER1 APELA XCR1 ZNF22 ZBED8 RP11-428G5.7 NUP107 DCAKD G6PC1 GUSBP9
OVCH2 BTN2A2 MCM7 RPS11 PPM1D ANKRD22 EFCAB3 AC011043.1 RP1-76C18.1 TOPORS CPNE8 CTCFL RP11-528A10.2 CDC42EP3P1 NSMCE2 ORC3 SPRYD4 CTD-2313D3.1 RP11-526A4.1 TPO AP000654.5 ATRAID CTAGE9 AC005522.6 MRPS31P5
PRMT5 KCNA3 ASZ1 HPX CPED1 LYL1 SEC22A FOXO3 TPRXL MYD88 UGCG OGN N4BP2 RP13-140E4.1 TPRX1 CGGBP1 RP1-138B7.4 SOX9 RP11-556O9.3 UROC1 SPDYE10 THRAP3 NTAN1P3 ANKRD36BP1 HP1BP3
RP11-574M7.1 TRAPPC3L ANKRD61 CFD MYPN RANBP17 KBTBD2 PABPC1P3 CCDC169 DHTKD1 MAB21L4 KDM3B GLI3 ABCC13 EPHA3 CATSPERB ASF1B TG MLH3 NCKAP1 ILDR1 ADAM5 ANKLE1 IGLVI-56 NIPAL1
ARL11 RP11-66N5.2 SPC24 MDM4 CIMAP1D ZNF805 BCRP2 KRT18P31 SLC30A2 DSC1 EPPIN C1orf56 PRH1 SULT2B1 MTND4P9 SDHD DIPK2B RPL9P32 RP1-168P16.3 XX-CR54.1 FAM114A2 TMEM161B ACSM2A CTD-2206N4.4 AL360294.1
MMADHC POTEC SLC35F5 CEP85 SHPK ZFP42 CFAP107 ZSCAN12 RP3-469D22.1 TCP1 RP4-635E18.9 PRH1-PRR4 NBPF15 RSU1P2 TENT4B TMEM52B AC022182.2 ZDHHC13 SHROOM2 MED20 SDCBPP2 RP1-145M24.1 ZDHHC6 TET2 HLA-DQB1
ZNF670-ZNF695 RFPL3S TMEM260 DDX20 PGBD4 HECTD2 UBASH3A RP11-673C5.1 NIBAN3 ANP32E APOF ORC4 ATP6V0D2 RP11-615J4.4 TMEM209 CRACR2B ATP6V1G1P7 SF3B1 LDHAP4 RP5-1009N12.1 DISC1 TMEM236 WDR89 RP4-609E1.2 RP11-16E23.4
